Set: cell communication by electrical coupling
Species: Homo sapiens
Database: Harmonizome dataset GO Biological Process Annotations 2015
Description: The process that mediates signaling interactions between one cell and another cell by transfer of current between their adjacent cytoplasms via intercellular protein channels. (Gene Ontology, GO_0010644)
Link: http://amigo.geneontology.org/amigo/term/GO:0010644
Set type: biological process

Genes (15):
DBN1, CACNA1C, SLC8A1, ATP1B2, GJA1, ATP1B1, ATP1A3, PRKACA, GJA5, ATP1A2, RYR2, FKBP1B, KCNA1, ATP1A1, PKP2
